Compound: PD139495
Species: Homo sapiens
Database: Probes & Drugs

Targets (4):
- CNR1 (cannabinoid receptor 1): covalent; biochemical pActivity 6.98
- CNR2 (cannabinoid receptor 2): covalent; biochemical pActivity 6.69; cellular pActivity 6.69
- FAAH (fatty acid amide hydrolase): covalent; biochemical pActivity 8.92
- MGLL (monoglyceride lipase): covalent; biochemical pActivity 6.81
